Organism: Candida albicans SC5314
Source: Gene Ontology annotations
Aspect: biological process
Evidence codes: IBA biological aspect of ancestor; ISO sequence orthology

Genes annotated directly (3):
- CR_00500C_A: acts upstream of or within, ISO PMID:17956975
- ISY1 (Isy1p): involved in, IBA
- PRP18: involved in, IBA

GO term: generation of catalytic spliceosome for second transesterification step
Conformational rearrangement of the spliceosomal complex containing the RNA products from the 1st step of splicing to form the catalytic site for the second step of splicing.
Identifier: GO:0000350
Synonyms: formation of catalytic spliceosome for second transesterification step
Parent terms: is a protein-RNA complex assembly; part of spliceosomal conformational changes to generate catalytic conformation
Child terms with annotated genes: alignment of 3' and 5' splice sites of mRNA (1)
